Organism: Homo sapiens
Source: Harmonizome dataset HMDB Metabolites of Enzymes
Set type: metabolite
Association: protein-metabolite associations by manual literature curation
Measurement: association by literature curation

Genes (34):
- PNPLA3 (patatin like domain 3, 1-acylglycerol-3-phosphate O-acyltransferase)
- CPT1B (carnitine palmitoyltransferase 1B)
- CPT2 (carnitine palmitoyltransferase 2)
- APOA1 (apolipoprotein A1)
- CPT1A (carnitine palmitoyltransferase 1A)
- SLC27A1 (solute carrier family 27 member 1)
- PNLIPRP1 (pancreatic lipase related protein 1)
- MTTP (microsomal triglyceride transfer protein)
- PNLIPRP2 (pancreatic lipase related protein 2 (gene/pseudogene))
- LIPC (lipase C, hepatic type)
- LPL (lipoprotein lipase)
- LIPE (lipase E, hormone sensitive type)
- CETP (cholesteryl ester transfer protein)
- APOE (apolipoprotein E)
- MOGAT2 (monoacylglycerol O-acyltransferase 2)
- PLB1 (phospholipase B1)
- PNPLA4 (patatin like domain 4, phospholipase and triacylglycerol lipase)
- DGAT2 (diacylglycerol O-acyltransferase 2)
- MOGAT3 (monoacylglycerol O-acyltransferase 3)
- CD36 (CD36 molecule (CD36 blood group))
- P4HB (prolyl 4-hydroxylase subunit beta)
- LIPF (lipase F, gastric type)
- PNLIP (pancreatic lipase)
- LIPA (lipase A, lysosomal acid type)
- MOGAT1 (monoacylglycerol O-acyltransferase 1)
- APOB (apolipoprotein B)
- APOA5 (apolipoprotein A5)
- APOA4 (apolipoprotein A4)
- CEL (carboxyl ester lipase)
- CES1 (carboxylesterase 1)
- MGLL (monoglyceride lipase)
- LIPG (lipase G, endothelial type)
- DGAT1 (diacylglycerol O-acyltransferase 1)
- APOC3 (apolipoprotein C3)

Gene list: TG(22:4(7Z,10Z,13Z,16Z)/20:3n6/22:5(4Z,7Z,10Z,13Z,16Z))
Link: http://www.hmdb.ca/metabolites/HMDB54803
